Organism: Homo sapiens
Source: ChEA3 tissue library, innate immunity
Content: genes co-expressed with the factor in samples of this tissue

Co-expressed genes (300):
ZNF461, RBM22P4, RP11-792A8.3, AC139085.2, FMR1NB, IGLV1-47, ATP2C2, TM4SF18, FAM185BP, RHOQP1, RP11-361M10.3, RNF138P1, HPR, AC093838.4, RPSAP43, RP11-777F6.3, RP11-280O24.3, HMGB1P45, RP11-157F20.1, IGHV3-11, AC141272.1, TMEM256P2, IGKV3-15, RP11-263C24.3, RP11-106D4.3,
CLK3P2, TAS2R43, RP5-892G5.2, DUX4L16, POM121L14P, RP11-322D14.1, POM121L6P, RP11-775L16.1, TRAV18, ZNF29P, HLA-Z, RP11-526K21.2, C6orf58, NACAP7, CTD-3233P19.7, OR2X1P, RP11-760D2.12, ZNF705B, RP11-70K10.2, HMGN2P30, OR1S1, SLC25A15P3, CTD-2195M18.2, OR5D14, MTCO2P3,
OR4K17, GTF2IP6, OR52M1, RPS27P22, AC009945.4, NDUFA5P3, AC016694.2, AC010086.1, ZDHHC20P4, CYMP, EVX1, RP11-562A8.1, NDUFB4P8, RP11-49K24.5, CIAPIN1P, RP11-723O4.3, CIMIP2C, KRT8P3, KRTAP5-4, AC008746.5, RPL31P52, LRRC14B, CPNE5, GTF2IP2, TAS1R3,
SMARCE1P5, RP11-532F6.2, RP11-403I13.10, AC068134.10, RP11-173E2.1, AC019181.3, RP11-430H12.2, RP11-883G10.1, DMBT1, WDR87, AC006946.12, RP11-344P13.3, POU5F1P4, OFD1P17, FDPSP6, HOXA4, C20orf204, CAPN13, CTA-351J1.1, ATP8A2P3, ALOX12P2, COQ10A, DQX1, TNFRSF13B, ATG9B,
SERPINA2, RP11-23J18.1, RIMBP2, CHRNG, PRDM9, WDR89, ZNF689, PKHD1, OCLM, RP11-544A12.5, RPL35AP21, FRMD8P1, ZNF304, CTD-2062A1.2, PNPLA5, DUX4L46, SETP3, IGHV3-48, KRT72, FDPSP3, RPSAP5, EVPL, PPIAP20, RP11-486M3.3, IGHV3-23,
MEP1B, FOXS1, ZNF586, PCDHA10, IGHJ5, TMEM25, GRM4, FCRL2, MYOT, CT476828.21, CT476828.5, LA16C-17H1.3, RAET1K, IGHV1OR15-1, RP11-294C11.4, RP4-612C19.2, ANKRD34A, ZKSCAN3, YARS2, IGHV4-31, CCDC144NL, RP11-134K13.2, PLSCR2, ASS1P1, SLC7A6OS,
KCNJ10, HM190170.1, IGLJ3, PCGF6, HMGB3P20, PTPRCAP, NFE2L3P1, PDC, CD19, ZNF669, GPHRB, ZNF571, TMEM14EP, ZNF658B, IGHJ3, RPL3P8, RP11-216M21.1, UBE3D, C10orf71, RP4-809F4.1, GLI1, USPL1, OXSM, ZNF296, CLRN1,
C19orf44, FAM185A, RP11-364L4.1, BTLA, NUP62CL, POM121L7P, TAF2, SFMBT1, ENPP5, KANSL2, PRX, DDX53, CAMKMT, TMC1, LONP2, HOOK1, RPL21P7, RP11-156P1.2, RPL7AP8, VCPIP1, LIN52, TULP3, PDZK1, ASLP1, MYOZ3,
LRRC56, EFCAB8, RPS15AP10, PAIP2B, HNF4G, TECTA, ZNF154, LGALS14, ALDH8A1, PPM1D, MTM1, MTNAP1, CTC-457E21.5, RP11-99A14.1, TMSB15B, ANK1, RPL24P7, LRBA, RP11-290L7.5, FARP2, TSPYL1, RP11-641C17.2, CEP162, PHTF1, CIART,
ZNF749, TSGA10, SPIN3, TUBGCP6, PRSS16, POLR1B, MPV17L2, GUSBP2, TAF7L, RP11-27I1.4, ZNF253, RP11-234N17.1, UBTFL8, ZWILCH, STAG1, RP11-460E7.8, OSBPL10, EIF4A2, RP11-546B8.5, TBCK, CHST14, NSL1, IGLC2, RP11-102M11.1, ZBTB26,
UBA52P8, GOLGA8IP, RP11-435P24.2, CFTR, RP11-5P18.1, CRACR2B, CDH9, INTS2, FAM182B, CUZD1, NAALAD2, GRIN2C, ZNF3, BDP1, NEB, RP11-20O24.1, RP1-140J1.4, BEST2, ARHGEF3, ZNF407, FUBP1, DNA2, CCNYL2, GRAPL, ZNF23,
CLUL1, AC022182.2, ABCA17P, ZNF184, CYP2U1, RADIL, DUX4L50, RP11-564A8.4, ENAM, PIF1, RP11-293I14.2, ZNF568, CFAP20, CC2D2B, ANKRD20A11P, PIGW, RNF113A, RORC, ERCC6L2, IGHM, RP11-678L1.1, HMGN1P10, PPT2, PUM1, ZNF551

Transcription factor: ZIK1 (zinc finger protein interacting with K protein 1)
